Organism: Homo sapiens
Source: Harmonizome dataset DISEASES Text-mining Gene-Disease Association Evidence Scores
Set type: disease
Association: gene-disease associations from automated text-mining of biomedical literature
Measurement: association by text-mining

Genes (51):
- CLN8 (CLN8 transmembrane ER and ERGIC protein)
- ERG28 (ergosterol biosynthesis 28 homolog)
- MFSD8 (major facilitator superfamily domain containing 8)
- IER3IP1 (immediate early response 3 interacting protein 1)
- ISL2 (ISL LIM homeobox 2)
- DOCK7 (dedicator of cytokinesis 7)
- CLN6 (CLN6 transmembrane ER protein)
- CLN5 (CLN5 lysosomal BMP synthase)
- ST3GAL5 (ST3 beta-galactoside alpha-2,3-sialyltransferase 5)
- IFNA10 (interferon alpha 10)
- TIMM13 (translocase of inner mitochondrial membrane 13)
- HNMT (histamine N-methyltransferase)
- TIMM8A (translocase of inner mitochondrial membrane 8A)
- ALDH7A1 (aldehyde dehydrogenase 7 family member A1)
- PRNP (prion protein (Kanno blood group))
- ASPA (aspartoacylase)
- GSAP (gamma-secretase activating protein)
- BNIP3L (BCL2 interacting protein 3 like)
- AURKAIP1 (aurora kinase A interacting protein 1)
- PTF1A (pancreas associated transcription factor 1a)
- SALL1 (spalt like transcription factor 1)
- POLG (DNA polymerase gamma, catalytic subunit)
- HSD17B10 (hydroxysteroid 17-beta dehydrogenase 10)
- STX8 (syntaxin 8)
- GCNT2 (glucosaminyl (N-acetyl) transferase 2 (I blood group))
- IKBKG (inhibitor of nuclear factor kappa B kinase regulatory subunit gamma)
- TOB1 (transducer of ERBB2, 1)
- TPP1 (tripeptidyl peptidase 1)
- PPT1 (palmitoyl-protein thioesterase 1)
- GABRB3 (gamma-aminobutyric acid type A receptor subunit beta3)
- CACNA1C (calcium voltage-gated channel subunit alpha1 C)
- BTD (biotinidase)
- AGL (amylo-alpha-1,6-glucosidase and 4-alpha-glucanotransferase)
- PITX1 (paired like homeodomain 1)
- TKT (transketolase)
- BNIP3 (BCL2 interacting protein 3)
- PC (pyruvate carboxylase)
- CLN3 (CLN3 lysosomal/endosomal transmembrane protein, battenin)
- FKTN (fukutin)
- XRCC6 (X-ray repair cross complementing 6)
- GLB1 (galactosidase beta 1)
- NEUROD1 (neuronal differentiation 1)
- ELP1 (elongator acetyltransferase complex subunit 1)
- PTER (phosphotriesterase related)
- BCHE (butyrylcholinesterase)
- MMD (monocyte to macrophage differentiation associated)
- IFNA1 (interferon alpha 1)
- CABIN1 (calcineurin binding protein 1)
- DNAH8 (dynein axonemal heavy chain 8)
- IL2 (interleukin 2)
- PIK3C2A (phosphatidylinositol-4-phosphate 3-kinase catalytic subunit type 2 alpha)

Set: visual cortex disease
